# Selective Immunoglobulin A Deficiency

Organism: Homo sapiens
Source: Harmonizome dataset DisGeNET Gene-Disease Associations
Set type: disease
Association: gene-disease associations curated from genetic association studies
Measurement: genetic association by data aggregation from genome-wide association and other genetic association studies

Genes (42):
- AGA (aspartylglucosaminidase)
- AHI1 (Abelson helper integration site 1)
- AICDA (activation induced cytidine deaminase)
- AMBRA1 (autophagy and beclin 1 regulator 1)
- ANP32B (acidic nuclear phosphoprotein 32 family member B)
- ATG13 (autophagy related 13)
- C3 (complement C3)
- CD19 (CD19 molecule)
- CD40 (CD40 molecule)
- CD86 (CD86 molecule)
- CLEC16A (C-type lectin domain containing 16A)
- EGR2 (early growth response 2)
- FCRL3 (Fc receptor like 3)
- GATA3 (GATA binding protein 3)
- HLA-B (major histocompatibility complex, class I, B)
- HLA-C (major histocompatibility complex, class I, C)
- HLA-DQA1 (major histocompatibility complex, class II, DQ alpha 1)
- HLA-DRB1 (major histocompatibility complex, class II, DR beta 1)
- HLA-DRB5 (major histocompatibility complex, class II, DR beta 5)
- IFIH1 (interferon induced with helicase C domain 1)
- IKZF3 (IKAROS family zinc finger 3)
- IL10 (interleukin 10)
- IL21 (interleukin 21)
- IL22 (interleukin 22)
- IL5 (interleukin 5)
- IL6 (interleukin 6)
- KRT20 (keratin 20)
- MS4A1 (membrane spanning 4-domains A1)
- MSH5 (mutS homolog 5)
- NCF1 (neutrophil cytosolic factor 1)
- PRDM1 (PR/SET domain 1)
- PTPN2 (protein tyrosine phosphatase non-receptor type 2)
- RAG1 (recombination activating 1)
- RBM45 (RNA binding motif protein 45)
- SDC1 (syndecan 1)
- STAT3 (signal transducer and activator of transcription 3)
- TLR9 (toll like receptor 9)
- TNF (tumor necrosis factor)
- TNFRSF13B (TNF receptor superfamily member 13B)
- TNFSF13 (TNF superfamily member 13)
- TNFSF13B (TNF superfamily member 13b)
- XBP1 (X-box binding protein 1)

Link: https://www.disgenet.org/browser/0/1/0/C4049006
